Organism: Caenorhabditis elegans
Source: WormBase anatomy annotations

Genes expressed here (34):
- atp-2 (ATP synthase subunit beta, mitochondrial): WBPaper00024944
- ccpp-1 (Cytosolic carboxypeptidase 1): WBPaper00040278
- ceh-30 (Homeobox protein ceh-30): WBPaper00031298; WBPaper00031299; WBPaper00035931
- cho-1 (High-affinity choline transporter 1): WBPaper00049020
- cil-7 (CILiary localization): WBPaper00046900
- cwp-5 (Coexpressed With Polycystins): WBPaper00036024
- daf-19 (RFX-like transcription factor daf-19): WBPaper00037652
- daf-37 (G-protein coupled receptor daf-37): WBPaper00041157
- dmsr-12 (G-protein coupled receptors family 1 profile domain-containing protein): WBPaper00065100
- enpp-1 (Ectonucleotide pyrophosphatase/phosphodiesterase C27A7.1;NUC domain-containing protein): WBPaper00062669
- F49C5.12 (uncharacterized protein): WBPaper00055648
- flp-19 (WANQVRF-amide): WBPaper00024197
- gpa-15 (Guanine nucleotide-binding protein alpha-15 subunit): uncertain, WBPaper00003465
- ida-1 (Receptor-type tyrosine-protein phosphatase-like ida-1): WBPaper00004433
- klp-6 (Kinesin-like protein): WBPaper00025021
- lov-1 (Location of vulva defective 1): WBPaper00003680; WBPaper00005642; WBPaper00024944
- mcm-3 (DNA replication licensing factor MCM3): WBPaper00062669
- nphp-1 (Nephrocystin-1-like protein): WBPaper00025076 | uncertain, WBPaper00025119
- nphp-2 (ANK_REP_REGION domain-containing protein): WBPaper00040842
- nphp-4 (uncharacterized protein): WBPaper00025076 | uncertain, WBPaper00025119
- osm-3 (Osmotic avoidance abnormal protein 3): WBPaper00040278
- osm-6 (Intraflagellar transport protein 52 C-terminal domain-containing protein): WBPaper00002980
- osm-9 (Ion transport domain-containing protein): WBPaper00031243
- pkd-2 (Polycystin-2): WBPaper00003680; WBPaper00004854; WBPaper00005642; 5 more
- sid-2 (Systemic RNA interference defective protein 2): WBPaper00062669
- srd-32 (Serpentine receptor class delta-32): WBPaper00065100
- srg-5 (Serpentine receptor class gamma-5): WBPaper00053510
- stam-1 (Signal transducing adapter molecule 1): WBPaper00030801
- tba-6 (Tubulin alpha chain): WBPaper00036195
- tbb-4 (Tubulin beta-4 chain): WBPaper00036195
- trf-1 (TNF Receptor Associated Factor (TRAF) homolog): WBPaper00055648
- ttll-11 (Tubulin polyglutamylase ttll-11): WBPaper00053343
- unc-17 (Vesicular acetylcholine transporter unc-17): WBPaper00049020; WBPaper00055982
- unc-86 (Transcription factor unc-86): WBPaper00049020

Structure: CEMDL
Male specific cephalic neurons (programmed cell death in hermaphrodite embryo) open to outside, possible function in male chemotaxis toward hermaphrodite.
Identifier: WBbt:0004945
Parent terms: is a independent continuant; is a CEM; is a embryonic cell
